Factor: Art1 (ADP-ribosyltransferase 1)
Species: Mus musculus
Database: ChIP-Atlas target genes
Method: ChIP-seq peaks within 1 kb of the transcription start site, averaged over public experiments; at most 1,000 genes are listed

Genes ranked by mean peak score (2):
Etf1, Gtf3c6
